microRNA set: GO0043499 eukaryotic cell surface binding
Species: Rattus norvegicus
Database: miEAA, miRWalk GO mature

microRNAs (1):
rno-miR-1-3p
